Organism: Homo sapiens
Source: Gene Ontology annotations
Aspect: molecular function
Evidence codes: IBA biological aspect of ancestor; IDA direct assay; IEA electronic annotation; ISS sequence or structural similarity

Genes annotated directly (5):
- PCSK1N (proprotein convertase subtilisin/kexin type 1 inhibitor): enables, IEA; ISS
- FIGNL1 (fidgetin like 1): enables, IDA (has input RAD51; part of DNA recombinase disassembly; part of regulation of double-strand break repair via homologous recombination) PMID:38597669; IDA (has input RAD51; part of DNA recombinase disassembly; part of regulation of double-strand break repair via homologous recombination) PMID:39636933; IDA (has input RAD51; part of DNA recombinase disassembly; part of regulation of double-strand break repair via homologous recombination) PMID:41166468; IEA
- SPAST (spastin): enables, IEA
- MPO (myeloperoxidase): enables, IDA (has input nucleosome; part of nucleosome disassembly; part of neutrophil extracellular trap formation; part of neutrophil-mediated killing of bacterium; occurs in nucleus) PMID:40963017
- NOTUM (notum, palmitoleoyl-protein carboxylesterase): enables, IBA; IEA

Further genes annotated to more specific terms (15):
CFL1, CLPB, DRC11, DRC11L, DSTN, FIGN, FIGNL2, HSPA1A, HSPA1B, HSPA8, KATNA1, KATNAL1, KATNAL2, NSF, VPS4A

GO term: protein-containing complex destabilizing activity
A molecular function that involves direct binding to one of the subunits of a protein-containing complex and promoting the dissociation of one or many subunits. This often happens by changing the conformation of the protein being bound, which decreases its affinity for the rest of the complex.
Identifier: GO:0140776
Parent terms: is a molecular_function
Child terms with annotated genes: actin filament severing activity (2); ATP-dependent protein disaggregase activity (6); microtubule destabilizing activity (9)
